# tangential migration from the subventricular zone to the olfactory bulb (GO:0022028)

Organism: Mus musculus
Source: miEAA, GO Annotations indirect mature

microRNAs (41):
mmu-miR-105, mmu-miR-124-3p, mmu-miR-125b-1-3p, mmu-miR-126a-5p, mmu-miR-129-1-3p, mmu-miR-129-2-3p, mmu-miR-133a-3p, mmu-miR-150-5p, mmu-miR-1896, mmu-miR-1a-3p, mmu-miR-205-5p, mmu-miR-291a-3p, mmu-miR-291a-5p, mmu-miR-291b-5p, mmu-miR-294-3p, mmu-miR-295-3p, mmu-miR-297b-3p, mmu-miR-302a-3p, mmu-miR-302b-3p, mmu-miR-302d-3p, mmu-miR-3064-5p, mmu-miR-3085-3p, mmu-miR-3097-3p, mmu-miR-3110-5p, mmu-miR-3473d,
mmu-miR-466a-3p, mmu-miR-466d-3p, mmu-miR-466e-3p, mmu-miR-466g, mmu-miR-466l-3p, mmu-miR-466n-3p, mmu-miR-467f, mmu-miR-467g, mmu-miR-509-5p, mmu-miR-5125, mmu-miR-5127, mmu-miR-541-5p, mmu-miR-664-3p, mmu-miR-669m-3p, mmu-miR-674-5p, mmu-miR-717
